# Palbinone

Organism: Homo sapiens
Source: DSigDB
Evidence: ChEMBL activity

Targets (1):
- GSK3B (glycogen synthase kinase 3 beta)
